Phenotype: tracheal metamere 7
Species: Drosophila melanogaster
Database: FlyBase phenotype annotations (phenotypic class, or the anatomical structure affected)
Description: Segmental unit of the tracheal system that is mainly found in abdominal segment 5.
Identifier: FBbt:00005032
Synonyms: Tr7
Parent terms: is a dorsal ectoderm derivative; is a abdominal tracheal metamere
Child terms with annotated genes: embryonic/larval dorsal tracheal branch 7 (3); embryonic/larval ganglionic tracheal branch 7 (2)

Genes whose perturbation gives this phenotype (1):
- bnl (branchless): bnl<00857> (embryonic stage) PMID:8978613

Further genes annotated to more specific terms (4):
crp, esg, tkv, unpg
